Organism: Homo sapiens
Source: Enrichr library ARCHS4 TFs Coexp
Set type: genes whose expression correlates most with the named gene across public RNA-seq samples
Resource: http://amp.pharm.mssm.edu/archs4

Genes (299):
UBXN8, KIAA0040, GALK2, GS1-259H13.13, RP11-848G14.2, RP11-23J9.6, RP11-23J9.7, IMPA1P1, CECR7, TRIOBP, AC243587.1, C5orf67, GOLGA8M, NFATC3, GLUD1P6, TPTEP1, TMEM139, RP11-335G20.7, RP11-262H14.11, ZP3RP, LRRC37A15P, FAM90A2P, TK2, RTL1, RP5-937E21.8,
MALL, RP11-392E22.5, ZBTB34, RP11-231C14.6, MATN1, PKD1L3, UBE2Q2P16, SSPOP, CHST4, RP11-141C7.5, PDPR, SULT1A3, CR848007.2, RP11-605P22.1, HCG9P5, KCNIP2, ZNF518A, GBGT1, RP11-27I1.4, BP-2171C21.2, GLUD1P2, RP11-369J21.13, PGBD4P3, RP11-123K3.4, AC097374.2,
AC090958.5, RPL23AP1, CCDC179, AGAP13P, SMURF2P1, ALX3, STRIP1, KIAA1614, ANKRD62P1, ANKRD20A17P, DGKA, HCG22, OR2A1, RP11-553K23.2, PCBP2, CLSTN2, AL365273.1, PPP1R2P1, ANTXRL, DNM1P51, HAPSTR1, SUGT1P1, ZNF275, ZNF512, XX-FW81066F1.2,
LINC03124, CSPG4P5, CSPG4P11, MYADM, PDPK2P, C3orf85, AC108938.5, OR2A9P, AC010547.9, AC092835.2, RP11-266K4.1, AF011889.5, BMS1P2, RP4-614O4.11, RP11-456N14.6, ZBTB45P1, SNX18P2, OR2A20P, PPP2R2D, RP11-64D22.5, ZNF705A, FUT4, RP11-815J4.6, DUXAP8, RP11-726G1.1,
RP3-465N24.5, MGAM2, TMEM247, CCDC180, RNF186, PDXDC1, SVIL2P, CTD-2285G11.1, RP11-353N4.5, CH17-478G19.2, ENPP7P4, RP11-508N22.9, RP11-574E24.3, RP11-77K12.5, ABCB1, HMGN2P5, AC131097.4, ADIRF, CSPG4P10, RP11-303G3.6, KRT18P60, OR6E1P, AC009120.3, WASHC2FP, ZNRF2P2,
JRK, RP11-1109M24.13, POLDIP2, RP1-283E3.4, RP11-106M3.2, RP11-551L14.8, MRPL35P3, FAM91A1, OR2A42, NBPF1, PDXDC2P, RP11-496H1.1, GS1-600G8.4, BMS1P7, TEX21P, SH3BP5, RP4-803A2.2, PTCHD3P1, DEFB109D, RP11-403P17.5, SIGLEC11, ITPRIPL2, POLR1HASP, RHOXF1P1, SNX18P26,
RP5-1173I20.1, RP11-737O24.3, PPP1R2, GRIP2, RP11-885B4.2, RNASE4, CSPG4P13, ENPP7P2, PFN1P3, AC093724.2, RP11-458D21.5, RP11-432M8.5, TAC4, RP11-403I13.9, REP15, AC016582.2, PINK1, LINC02881, FAM91A3P, ARHGEF25, TRIM17, NBPF5P, AC025263.3, MARCHF3, ZNF839,
RP11-574K11.31, PARGP1, MAN2A2, BMS1P21, PRIM2, RP11-340E6.1, RP11-50E11.2, XXBAC-BPG32J3.20, CFAP99, C9orf72, IFITM4P, SSPN, OR2C3, SYNM, FANCD2P2, RP11-453E17.3, AC023908.1, RP11-903H12.5, NEURL4, RP11-343C2.7, RP11-1221G12.2, RP11-1223D19.1, RP11-343C2.9, RP11-119J18.1, RP11-1223D19.2,
HCG27, USP37, GPAA1P1, RP11-301M17.1, BMS1P3, ZNF439, PFN1P6, SMIM2, ATE1OSP, CEACAM20, ZFP30, SIGLEC16, RPL23AP51, PRSS51, PPIEL, IFNWP19, ANTXRLP1, SLC30A5, NUP210P3, CA15P1, ZBTB45P2, CCPG1, ZNF550, RP11-274B21.13, AC068279.3,
AC007272.3, XXBAC-BPG181B23.6, NBPF6, RP11-141C7.2, PDZK1P1, CTD-2547E10.6, WFIKKN2, CDK3, FAM124B, RP11-43F13.1, LMAN1L, CD99P1, RP11-295P9.13, RP11-505K9.4, OR2A4, UBE2Q2P6, FAN1, EED, RP11-119F19.4, RP11-96C23.11, RP11-69H7.2, RSU1P3, SPTLC1P1, H3-7, ZSWIM8,
RP11-697N18.3, ATP5MGP4, MIPEPP3, RBBP4P2, FOXN3, LRRC37A11P, LINC00674, RP11-381O7.3, PFN1P4, RP11-382B18.5, RP11-495P10.10, R3HDM2, ENPP7P1, ABHD16A, RP13-33H18.1, SEC16B, SYNJ2BP-COX16, BMS1P4, SCAMP1, S100Z, OSBPL2, NPIPB7, RP11-84A14.6, ULK4P2, FAM111A,
SMIM10L2B, AC213203.1, CTD-2104P17.1, AC005779.2, TAOK1, RP11-236F9.2, NAA60, VPS11, RP11-12A20.6, ST3GAL1P1, GFOD3P, CASP8AP2, SDHAP1, CDRT15, AC004381.8, ADRB3, FAAP20, AC027682.1, KIZ, PABPC1L2A, PPP1R9B, LMOD1, YTHDF3, DEFB109A

Set: ZFP92 human tf ARCHS4 coexpression
